Human rhinovirus A10 3C
Homo sapiens, Enrichr library Virus-Host PPI P-HIPSTer 2020

Set type: human proteins that interact, or are predicted to interact, with a virus or viral protein
Resource: http://phipster.org/

Genes (36):
- ABL1 (ABL proto-oncogene 1, non-receptor tyrosine kinase)
- APP (amyloid beta precursor protein)
- ATM (ATM serine/threonine kinase)
- B2M (beta-2-microglobulin)
- BAG3 (BAG cochaperone 3)
- BCAR1 (BCAR1 scaffold protein, Cas family member)
- CMA1 (chymase 1)
- CSK (C-terminal Src kinase)
- CTRB1 (chymotrypsinogen B1)
- CTRB2 (chymotrypsinogen B2)
- CTRL (chymotrypsin like)
- DIAPH1 (diaphanous related formin 1)
- EGFR (epidermal growth factor receptor)
- ELAVL1 (ELAV like RNA binding protein 1)
- EP300 (EP300 lysine acetyltransferase)
- EVL (Enah/Vasp-like)
- F2 (coagulation factor II, thrombin)
- FASLG (Fas ligand)
- FN1 (fibronectin 1)
- FYN (FYN proto-oncogene, Src family tyrosine kinase)
- GRB2 (growth factor receptor bound protein 2)
- HCK (HCK proto-oncogene, Src family tyrosine kinase)
- ITGA4 (integrin subunit alpha 4)
- KLK5 (kallikrein related peptidase 5)
- LCK (LCK proto-oncogene, Src family tyrosine kinase)
- NCK1 (NCK adaptor protein 1)
- NPM1 (nucleophosmin 1)
- PRSS45P (serine protease 45, pseudogene)
- SORBS2 (sorbin and SH3 domain containing 2)
- SRC (SRC proto-oncogene, non-receptor tyrosine kinase)
- SRPK2 (SRSF protein kinase 2)
- STAT1 (signal transducer and activator of transcription 1)
- STAT3 (signal transducer and activator of transcription 3)
- TMPRSS9 (transmembrane serine protease 9)
- VARS1 (valyl-tRNA synthetase 1)
- VCAM1 (vascular cell adhesion molecule 1)
